Voltage-gated calcium channel alpha-2/delta-3 (CACNA2D3)
Therapeutic Target Database, literature-reported target

Gene: CACNA2D3
Synonyms: Voltage-gated calcium channel subunit alpha-2/delta-3; Voltage-dependent calcium channel subunit delta-3; Voltage-dependent calcium channel subunit alpha-2-3; CACNA2D3
Class: Voltage-gated ion channel
Function: The alpha-2/delta subunit of voltage-dependent calcium channels regulates calcium current density and activation/inactivation kinetics of the calcium channel. Acts as a regulatory subunit for P/Q-type calcium channel (CACNA1A), N-type (CACNA1B), L-type (CACNA1C OR CACNA1D) but not T-type (CACNA1G).

Drugs by highest clinical status
Investigative: PD-144550 (inhibitor); 3-Aminomethyl-5-methyl-hexanoic acid (inhibitor)
